# positive regulation of cell adhesion

Organism: Schizosaccharomyces pombe
Source: Gene Ontology annotations
Aspect: biological process
Evidence codes: IMP mutant phenotype

Any process that activates or increases the frequency, rate or extent of cell adhesion.

Genes annotated directly (1):
- mbx2 (MADS-box transcription factor): involved in, IMP PMID:22180499

Further genes annotated to more specific terms (5):
mub1, amk2, cbf12, ubr1, sds23

Identifier: GO:0045785
Synonyms: up regulation of cell adhesion; up-regulation of cell adhesion; upregulation of cell adhesion
Parent terms: is a regulation of cell adhesion; is a positive regulation of cellular process
Regulates: positively regulates cell adhesion
Child terms with annotated genes: positive regulation of cell-cell adhesion (6)
